Organism: Mus musculus
Source: miEAA, miRTarBase mature

microRNAs (8):
- mmu-miR-669e-5p
- mmu-miR-466d-5p
- mmu-miR-466l-5p
- mmu-miR-338-5p
- mmu-miR-466i-5p
- mmu-miR-466k
- mmu-miR-149-5p
- mmu-miR-431-5p

microRNA set: Elfn1
